Organism: Homo sapiens
Source: miEAA, GO Annotations indirect mature

microRNAs (863):
hsa-miR-765 hsa-miR-202-3p hsa-miR-4306 hsa-miR-6822-5p hsa-miR-3663-3p hsa-miR-3120-5p hsa-miR-4495 hsa-miR-4427 hsa-miR-1238-3p hsa-miR-6769b-3p hsa-let-7f-1-3p hsa-miR-22-3p hsa-miR-150-5p hsa-miR-3908 hsa-miR-101-5p hsa-miR-4263 hsa-miR-144-3p hsa-miR-1207-5p hsa-miR-376b-5p hsa-miR-665 hsa-miR-3174 hsa-miR-6809-3p hsa-miR-4752 hsa-miR-1203 hsa-miR-149-3p
hsa-miR-3689a-3p hsa-miR-6763-5p hsa-miR-4735-5p hsa-miR-6875-5p hsa-miR-6860 hsa-miR-122-5p hsa-miR-125a-5p hsa-miR-6818-5p hsa-miR-6131 hsa-miR-6722-5p hsa-miR-7113-5p hsa-miR-4680-3p hsa-miR-4307 hsa-miR-548a-3p hsa-miR-302d-3p hsa-miR-4797-5p hsa-miR-6843-3p hsa-miR-2909 hsa-miR-126-5p hsa-miR-6838-5p hsa-miR-5580-3p hsa-miR-3672 hsa-miR-223-5p hsa-miR-509-3-5p hsa-miR-7111-3p
hsa-miR-5093 hsa-miR-5193 hsa-miR-3187-3p hsa-miR-133a-3p hsa-miR-520h hsa-miR-4689 hsa-miR-5000-3p hsa-miR-6500-5p hsa-miR-6848-3p hsa-miR-4692 hsa-miR-5011-5p hsa-miR-5692a hsa-miR-557 hsa-miR-30d-5p hsa-miR-4749-5p hsa-miR-4260 hsa-miR-6793-5p hsa-miR-4659b-3p hsa-miR-6763-3p hsa-miR-4294 hsa-miR-6078 hsa-miR-6799-5p hsa-miR-6788-5p hsa-miR-3924 hsa-miR-5010-5p
hsa-miR-4673 hsa-miR-4437 hsa-miR-522-3p hsa-miR-6077 hsa-miR-4254 hsa-miR-6770-5p hsa-miR-607 hsa-miR-1260b hsa-miR-6798-5p hsa-miR-4648 hsa-miR-320c hsa-miR-670-5p hsa-miR-5684 hsa-miR-1236-5p hsa-miR-615-5p hsa-miR-374b-3p hsa-miR-224-3p hsa-miR-6735-3p hsa-miR-942-3p hsa-miR-106a-5p hsa-miR-21-5p hsa-miR-206 hsa-miR-98-3p hsa-miR-191-3p hsa-miR-4698
hsa-miR-670-3p hsa-miR-376c-5p hsa-miR-199a-5p hsa-miR-504-5p hsa-miR-30a-3p hsa-miR-4742-5p hsa-miR-185-5p hsa-miR-548j-3p hsa-miR-455-3p hsa-miR-4276 hsa-miR-4511 hsa-miR-1237-3p hsa-miR-15b-5p hsa-miR-6499-3p hsa-miR-3663-5p hsa-miR-25-3p hsa-miR-1184 hsa-miR-154-3p hsa-miR-4487 hsa-miR-548s hsa-miR-302c-5p hsa-miR-135a-3p hsa-miR-4768-3p hsa-miR-663b hsa-miR-508-5p
hsa-miR-3615 hsa-miR-3960 hsa-miR-548f-3p hsa-miR-6133 hsa-let-7g-3p hsa-miR-6791-3p hsa-miR-920 hsa-miR-451b hsa-miR-548am-3p hsa-miR-3136-3p hsa-miR-202-5p hsa-miR-205-5p hsa-miR-5003-5p hsa-miR-6810-5p hsa-miR-155-3p hsa-miR-3188 hsa-miR-3175 hsa-miR-142-3p hsa-miR-361-3p hsa-miR-603 hsa-miR-148b-3p hsa-miR-572 hsa-miR-652-3p hsa-miR-1307-3p hsa-miR-642b-3p
hsa-miR-5587-3p hsa-miR-1343-5p hsa-miR-6869-5p hsa-miR-7111-5p hsa-miR-193b-3p hsa-miR-5682 hsa-miR-4514 hsa-miR-6511a-5p hsa-miR-4779 hsa-miR-1199-3p hsa-miR-6883-5p hsa-let-7b-5p hsa-miR-484 hsa-miR-4509 hsa-miR-1827 hsa-miR-302e hsa-miR-6857-5p hsa-miR-3646 hsa-miR-3923 hsa-miR-6802-3p hsa-miR-3126-5p hsa-miR-7113-3p hsa-miR-520g-3p hsa-miR-3659 hsa-miR-490-3p
hsa-miR-296-5p hsa-miR-3685 hsa-miR-29a-3p hsa-miR-6744-3p hsa-miR-3124-3p hsa-miR-4287 hsa-miR-4798-5p hsa-miR-519a-3p hsa-miR-4467 hsa-miR-4769-5p hsa-miR-5589-5p hsa-miR-3156-5p hsa-miR-1207-3p hsa-miR-7-1-3p hsa-miR-3613-3p hsa-miR-526b-5p hsa-miR-6830-3p hsa-miR-7153-3p hsa-miR-520a-3p hsa-miR-4754 hsa-miR-6858-5p hsa-miR-129-2-3p hsa-miR-27a-5p hsa-miR-152-3p hsa-miR-4724-5p
hsa-miR-873-5p hsa-miR-4789-5p hsa-miR-5196-3p hsa-miR-5196-5p hsa-miR-155-5p hsa-miR-1275 hsa-miR-3143 hsa-miR-519b-3p hsa-miR-8072 hsa-miR-371b-5p hsa-miR-142-5p hsa-miR-8059 hsa-miR-130b-5p hsa-miR-9500 hsa-miR-6825-5p hsa-miR-6865-5p hsa-miR-4719 hsa-miR-4667-3p hsa-miR-718 hsa-miR-5692b hsa-miR-216a-5p hsa-miR-4441 hsa-miR-299-3p hsa-miR-4670-5p hsa-miR-219a-1-3p
hsa-miR-130a-3p hsa-miR-454-3p hsa-miR-519c-3p hsa-miR-615-3p hsa-miR-4460 hsa-miR-2116-3p hsa-miR-4641 hsa-miR-4701-5p hsa-miR-4454 hsa-miR-625-5p hsa-miR-34a-5p hsa-miR-6814-3p hsa-miR-4757-5p hsa-miR-4786-5p hsa-miR-4756-5p hsa-miR-939-5p hsa-miR-301a-3p hsa-miR-891b hsa-miR-6779-5p hsa-miR-6502-3p hsa-miR-20a-5p hsa-miR-374a-5p hsa-miR-5572 hsa-miR-7109-5p hsa-miR-4434
hsa-miR-4469 hsa-miR-4284 hsa-miR-4668-3p hsa-miR-5703 hsa-miR-6721-5p hsa-miR-107 hsa-miR-6849-5p hsa-miR-2467-5p hsa-miR-5681b hsa-miR-302b-5p hsa-miR-588 hsa-miR-5589-3p hsa-miR-3614-5p hsa-miR-6757-5p hsa-miR-3975 hsa-miR-30a-5p hsa-miR-571 hsa-miR-4666a-3p hsa-miR-302d-5p hsa-miR-6758-3p hsa-miR-7-2-3p hsa-miR-642a-3p hsa-miR-6797-5p hsa-miR-6740-5p hsa-miR-505-3p
hsa-miR-212-5p hsa-miR-4674 hsa-miR-370-5p hsa-miR-548f-5p hsa-miR-6812-3p hsa-miR-4728-3p hsa-miR-148a-3p hsa-miR-3691-5p hsa-miR-6884-5p hsa-miR-6731-5p hsa-miR-4725-3p hsa-miR-6878-5p hsa-miR-767-5p hsa-let-7e-5p hsa-miR-4731-5p hsa-miR-532-3p hsa-miR-1277-5p hsa-miR-4707-5p hsa-miR-3177-5p hsa-miR-4311 hsa-miR-24-3p hsa-miR-6748-5p hsa-miR-1252-3p hsa-miR-139-5p hsa-miR-452-3p
hsa-miR-222-3p hsa-miR-545-5p hsa-miR-6727-3p hsa-miR-3616-3p hsa-miR-6134 hsa-miR-424-5p hsa-miR-4707-3p hsa-miR-6805-3p hsa-miR-6752-5p hsa-miR-4524b-5p hsa-miR-598-5p hsa-miR-1470 hsa-miR-4433b-3p hsa-miR-9-5p hsa-miR-769-5p hsa-miR-4429 hsa-miR-1255b-2-3p hsa-miR-374b-5p hsa-miR-197-5p hsa-miR-6726-5p hsa-miR-4778-3p hsa-miR-298 hsa-miR-6756-5p hsa-miR-6715b-3p hsa-miR-205-3p
hsa-miR-188-5p hsa-miR-1915-5p hsa-miR-4660 hsa-miR-616-5p hsa-miR-6760-5p hsa-miR-30c-5p hsa-miR-9-3p hsa-miR-146a-5p hsa-miR-1976 hsa-miR-7847-3p hsa-miR-190a-3p hsa-miR-764 hsa-miR-3691-3p hsa-miR-7156-3p hsa-miR-6807-5p hsa-miR-7161-5p hsa-miR-4755-3p hsa-miR-1183 hsa-miR-19a-3p hsa-miR-4324 hsa-miR-7114-5p hsa-miR-548u hsa-miR-5591-5p hsa-miR-362-3p hsa-miR-130b-3p
hsa-miR-6870-5p hsa-miR-6083 hsa-miR-4717-3p hsa-miR-4539 hsa-miR-8065 hsa-miR-218-5p hsa-miR-6780b-5p hsa-miR-4436a hsa-miR-490-5p hsa-miR-6871-3p hsa-miR-33a-3p hsa-miR-4733-3p hsa-miR-3688-3p hsa-miR-548an hsa-miR-6893-5p hsa-miR-6766-5p hsa-miR-6129 hsa-miR-26a-5p hsa-miR-93-5p hsa-miR-3185 hsa-miR-5003-3p hsa-miR-302a-3p hsa-miR-4485-5p hsa-miR-6829-3p hsa-miR-1224-3p
hsa-miR-27b-3p hsa-miR-345-3p hsa-miR-4644 hsa-miR-140-5p hsa-miR-100-5p hsa-miR-548aj-3p hsa-miR-1304-3p hsa-miR-4633-3p hsa-miR-1-5p hsa-miR-4635 hsa-miR-381-3p hsa-miR-320d hsa-miR-5688 hsa-miR-6867-5p hsa-miR-5685 hsa-miR-4649-3p hsa-miR-4325 hsa-miR-30e-5p hsa-miR-576-5p hsa-miR-6885-3p hsa-miR-132-3p hsa-miR-106a-3p hsa-miR-516a-3p hsa-miR-585-5p hsa-miR-4510
hsa-miR-518a-5p hsa-miR-4455 hsa-miR-7155-3p hsa-miR-940 hsa-miR-181d-5p hsa-miR-497-5p hsa-miR-3667-3p hsa-miR-4685-5p hsa-miR-6747-3p hsa-miR-1468-3p hsa-miR-2110 hsa-miR-7977 hsa-miR-6790-3p hsa-miR-6879-5p hsa-miR-568 hsa-miR-3972 hsa-miR-6715a-3p hsa-miR-5582-3p hsa-miR-3941 hsa-miR-124-3p hsa-miR-612 hsa-miR-3120-3p hsa-miR-659-5p hsa-let-7a-3p hsa-miR-4723-5p
hsa-miR-6794-5p hsa-miR-660-3p hsa-miR-4727-3p hsa-miR-4685-3p hsa-miR-3689c hsa-miR-338-3p hsa-miR-6868-3p hsa-miR-7-5p hsa-miR-6870-3p hsa-miR-4665-5p hsa-miR-320a-3p hsa-miR-8055 hsa-miR-2276-5p hsa-miR-6837-5p hsa-miR-544b hsa-miR-138-2-3p hsa-miR-26b-5p hsa-miR-664a-3p hsa-miR-4318 hsa-miR-4435 hsa-miR-3200-3p hsa-miR-16-5p hsa-miR-3689b-3p hsa-miR-3977 hsa-miR-548az-5p
hsa-miR-4739 hsa-miR-3606-5p hsa-miR-4293 hsa-miR-591 hsa-miR-6515-3p hsa-miR-373-5p hsa-miR-6127 hsa-miR-520c-3p hsa-miR-4764-5p hsa-miR-3132 hsa-miR-548x-5p hsa-miR-4659a-3p hsa-miR-513b-5p hsa-miR-6072 hsa-miR-1229-5p hsa-miR-374c-3p hsa-miR-6081 hsa-miR-3911 hsa-miR-646 hsa-miR-485-5p hsa-miR-181b-5p hsa-miR-5694 hsa-miR-183-3p hsa-miR-301b-3p hsa-miR-744-5p
hsa-miR-4642 hsa-miR-7515 hsa-miR-5187-3p hsa-miR-6872-5p hsa-miR-4727-5p hsa-miR-3150b-3p hsa-miR-6881-3p hsa-miR-6751-5p hsa-miR-5002-3p hsa-miR-3666 hsa-miR-125b-5p hsa-miR-6809-5p hsa-miR-4638-5p hsa-miR-759 hsa-miR-6750-5p hsa-miR-195-5p hsa-miR-29c-5p hsa-miR-6506-5p hsa-miR-6871-5p hsa-miR-3192-5p hsa-miR-6073 hsa-miR-98-5p hsa-miR-877-3p hsa-miR-507 hsa-miR-6891-3p
hsa-miR-6803-5p hsa-miR-17-5p hsa-miR-640 hsa-miR-6872-3p hsa-miR-548x-3p hsa-miR-3943 hsa-miR-1200 hsa-miR-450b-5p hsa-miR-335-3p hsa-miR-1228-3p hsa-miR-328-3p hsa-miR-496 hsa-miR-3194-5p hsa-miR-4763-3p hsa-miR-7845-5p hsa-miR-3161 hsa-miR-548aq-3p hsa-let-7c-3p hsa-miR-5047 hsa-miR-30d-3p hsa-miR-3680-3p hsa-miR-4744 hsa-miR-100-3p hsa-miR-4713-5p hsa-miR-6865-3p
hsa-miR-503-5p hsa-miR-579-3p hsa-miR-4525 hsa-miR-4528 hsa-miR-1-3p hsa-miR-153-3p hsa-miR-548aw hsa-miR-5186 hsa-miR-5698 hsa-miR-4723-3p hsa-miR-194-3p hsa-miR-6780a-5p hsa-miR-7158-3p hsa-miR-1233-5p hsa-miR-5696 hsa-miR-181a-5p hsa-miR-4736 hsa-miR-3620-3p hsa-miR-5584-5p hsa-miR-200b-3p hsa-miR-372-5p hsa-miR-4743-5p hsa-miR-4796-3p hsa-miR-1293 hsa-miR-6769a-5p
hsa-miR-4768-5p hsa-miR-624-5p hsa-miR-6844 hsa-miR-877-5p hsa-miR-6892-3p hsa-miR-874-5p hsa-miR-101-3p hsa-miR-4695-5p hsa-miR-329-3p hsa-miR-578 hsa-miR-8056 hsa-miR-335-5p hsa-miR-1285-3p hsa-miR-320b hsa-miR-4716-3p hsa-miR-106b-5p hsa-miR-500a-5p hsa-miR-4710 hsa-miR-3162-3p hsa-miR-6754-5p hsa-miR-6847-5p hsa-miR-330-3p hsa-miR-1288-3p hsa-miR-520b-3p hsa-miR-548ah-3p
hsa-miR-511-3p hsa-miR-3662 hsa-miR-103a-2-5p hsa-miR-5189-5p hsa-miR-4668-5p hsa-miR-126-3p hsa-miR-7703 hsa-miR-4699-3p hsa-miR-6792-3p hsa-miR-3671 hsa-miR-3665 hsa-miR-4645-5p hsa-miR-642a-5p hsa-miR-520e-3p hsa-miR-495-3p hsa-miR-6890-3p hsa-miR-6753-5p hsa-miR-5693 hsa-miR-1301-3p hsa-miR-4295 hsa-miR-4436b-5p hsa-miR-7110-3p hsa-miR-147a hsa-miR-6778-5p hsa-miR-302c-3p
hsa-miR-4772-3p hsa-miR-6851-5p hsa-miR-3193 hsa-miR-4781-3p hsa-miR-4709-3p hsa-miR-548aj-5p hsa-miR-4275 hsa-miR-4524a-5p hsa-miR-4313 hsa-miR-5189-3p hsa-miR-6758-5p hsa-miR-423-3p hsa-miR-30b-5p hsa-miR-6765-5p hsa-miR-300 hsa-miR-1179 hsa-miR-7106-5p hsa-miR-6867-3p hsa-miR-371a-5p hsa-miR-649 hsa-miR-3183 hsa-miR-619-5p hsa-miR-1236-3p hsa-let-7g-5p hsa-miR-8085
hsa-miR-1914-3p hsa-miR-4300 hsa-miR-30c-2-3p hsa-miR-128-3p hsa-miR-95-5p hsa-miR-6504-3p hsa-miR-487b-3p hsa-miR-6501-3p hsa-miR-6716-5p hsa-miR-548av-3p hsa-miR-6778-3p hsa-miR-1231 hsa-miR-944 hsa-miR-4418 hsa-miR-650 hsa-miR-342-3p hsa-miR-599 hsa-miR-6886-5p hsa-miR-6817-3p hsa-miR-520d-3p hsa-miR-339-3p hsa-miR-648 hsa-let-7a-5p hsa-let-7a-2-3p hsa-miR-6856-5p
hsa-miR-194-5p hsa-miR-23b-5p hsa-miR-656-3p hsa-miR-134-5p hsa-miR-548e-3p hsa-miR-1911-3p hsa-miR-197-3p hsa-miR-196a-5p hsa-miR-1247-3p hsa-miR-6767-3p hsa-miR-629-3p hsa-miR-509-5p hsa-miR-1910-3p hsa-miR-6745 hsa-miR-215-5p hsa-miR-5194 hsa-miR-548az-3p hsa-miR-140-3p hsa-miR-8081 hsa-miR-526b-3p hsa-miR-4483 hsa-miR-6834-5p hsa-miR-4760-3p hsa-miR-6738-3p hsa-miR-567
hsa-miR-302b-3p hsa-miR-4662a-5p hsa-miR-4257 hsa-miR-6780a-3p hsa-miR-4266 hsa-miR-34b-3p hsa-miR-548ar-3p hsa-miR-6738-5p hsa-miR-129-1-3p hsa-miR-4764-3p hsa-miR-3187-5p hsa-miR-4521 hsa-miR-548g-5p hsa-miR-324-3p hsa-miR-6790-5p hsa-miR-375-3p hsa-miR-302f hsa-miR-1273h-5p hsa-miR-29c-3p hsa-miR-383-5p hsa-miR-3690 hsa-miR-186-5p hsa-miR-211-3p hsa-miR-3163 hsa-miR-1285-5p
hsa-miR-1281 hsa-miR-4632-3p hsa-miR-3152-3p hsa-miR-4722-3p hsa-miR-134-3p hsa-miR-3622a-3p hsa-miR-6891-5p hsa-miR-4658 hsa-miR-3689d hsa-miR-186-3p hsa-miR-6864-3p hsa-miR-4471 hsa-miR-6759-5p hsa-miR-18a-3p hsa-miR-3609 hsa-miR-4753-3p hsa-miR-450a-2-3p hsa-miR-4450 hsa-miR-6881-5p hsa-miR-5692c hsa-miR-3677-5p hsa-miR-3612 hsa-miR-200c-3p hsa-miR-27a-3p hsa-miR-7854-3p
hsa-miR-4691-5p hsa-miR-5590-3p hsa-miR-1249-5p hsa-let-7d-5p hsa-miR-6815-5p hsa-miR-199a-3p hsa-miR-6873-5p hsa-miR-4433a-3p hsa-miR-7150 hsa-miR-1248 hsa-miR-361-5p hsa-miR-125a-3p hsa-miR-664b-3p hsa-miR-23a-5p hsa-miR-1250-3p hsa-miR-145-5p hsa-miR-551b-5p hsa-miR-3944-5p hsa-miR-1276 hsa-miR-513a-5p hsa-miR-6749-3p hsa-miR-3681-5p hsa-miR-154-5p hsa-miR-595 hsa-miR-222-5p
hsa-miR-4704-3p hsa-miR-3173-3p hsa-miR-5089-5p hsa-miR-6840-3p hsa-miR-383-3p hsa-miR-4252 hsa-miR-548ae-3p hsa-let-7b-3p hsa-miR-17-3p hsa-miR-4690-3p hsa-miR-153-5p hsa-miR-4722-5p hsa-miR-1539 hsa-miR-192-5p hsa-miR-6814-5p hsa-miR-6808-5p hsa-miR-3934-5p hsa-miR-372-3p hsa-miR-5008-5p hsa-miR-4747-5p hsa-miR-3714 hsa-miR-491-5p hsa-miR-4428 hsa-miR-1225-3p hsa-miR-30e-3p
hsa-miR-1202 hsa-miR-92a-3p hsa-miR-766-5p hsa-miR-8084 hsa-miR-4486 hsa-miR-122-3p hsa-miR-548ah-5p hsa-miR-1193 hsa-miR-376c-3p hsa-miR-378g hsa-miR-4784 hsa-miR-624-3p hsa-miR-519d-3p hsa-miR-3150a-3p hsa-miR-20b-5p hsa-miR-103a-3p hsa-miR-548ad-3p hsa-miR-19b-3p hsa-miR-2276-3p hsa-miR-4270 hsa-miR-4271 hsa-miR-4497 hsa-miR-30c-1-3p hsa-miR-4654 hsa-miR-1304-5p
hsa-miR-323a-3p hsa-miR-527 hsa-miR-4682 hsa-miR-363-5p hsa-miR-4706 hsa-miR-203a-3p hsa-miR-30b-3p hsa-miR-4734 hsa-miR-6833-3p hsa-miR-6769b-5p hsa-miR-4728-5p hsa-miR-6125 hsa-miR-1321 hsa-miR-6894-5p hsa-miR-429 hsa-miR-200a-3p hsa-miR-16-1-3p hsa-miR-4328 hsa-miR-128-1-5p hsa-miR-3154 hsa-miR-29b-3p hsa-miR-141-5p hsa-miR-1913 hsa-miR-4452 hsa-miR-574-5p
hsa-miR-4516 hsa-miR-129-5p hsa-miR-4424 hsa-miR-4484 hsa-miR-193a-3p hsa-miR-6785-5p hsa-miR-5691 hsa-miR-6784-3p hsa-miR-4762-3p hsa-miR-6130 hsa-miR-6862-3p hsa-miR-5699-5p hsa-miR-4533 hsa-miR-410-3p hsa-miR-4716-5p hsa-miR-1233-3p hsa-miR-6741-3p hsa-miR-8485 hsa-miR-373-3p hsa-miR-6878-3p hsa-miR-583 hsa-miR-378a-5p hsa-miR-548t-5p hsa-miR-6821-3p hsa-miR-512-3p
hsa-miR-297 hsa-miR-6845-3p hsa-miR-4715-5p hsa-miR-6873-3p hsa-miR-369-3p hsa-miR-378a-3p hsa-miR-4793-5p hsa-miR-5001-3p hsa-miR-5195-3p hsa-miR-15a-5p hsa-miR-424-3p hsa-miR-203b-3p hsa-miR-500b-3p

microRNA set: receptor ligand activity (GO:0048018)
